Organism: Mus musculus
Source: Gene Ontology annotations
Aspect: biological process
Evidence codes: IMP mutant phenotype

Genes annotated directly (1):
- Parp3 (poly (ADP-ribose) polymerase family, member 3): involved in, IMP PMID:26000965

Further genes annotated to more specific terms (3):
Foxp3, Bcl6, Ndfip1

GO term: negative regulation of isotype switching
Any process that stops, prevents, or reduces the frequency, rate or extent of isotype switching.
Identifier: GO:0045829
Synonyms: down regulation of isotype switching; down-regulation of isotype switching; downregulation of isotype switching; negative regulation of class switch recombination; negative regulation of class switching; negative regulation of isotype switch recombination
Parent terms: is a negative regulation of immunoglobulin production; is a negative regulation of immunoglobulin mediated immune response; is a regulation of isotype switching; is a negative regulation of DNA recombination; is a negative regulation of B cell activation; is a negative regulation of developmental process
Regulates: negatively regulates isotype switching
Child terms with annotated genes: negative regulation of isotype switching to IgE isotypes (3)
